# regulation of ventricular cardiac muscle cell action potential (GO:0098911)

Organism: Homo sapiens
Source: miEAA, GO Annotations indirect mature

microRNAs (175):
hsa-miR-4463, hsa-miR-218-5p, hsa-miR-548ay-3p, hsa-miR-6810-5p, hsa-miR-4498, hsa-miR-1185-2-3p, hsa-miR-7106-5p, hsa-miR-34a-5p, hsa-let-7f-2-3p, hsa-miR-548j-3p, hsa-miR-98-3p, hsa-miR-5787, hsa-miR-4505, hsa-miR-381-3p, hsa-miR-5704, hsa-miR-26b-5p, hsa-miR-15b-5p, hsa-miR-155-5p, hsa-miR-133a-3p, hsa-miR-494-3p, hsa-miR-584-3p, hsa-miR-670-3p, hsa-miR-660-3p, hsa-miR-4470, hsa-miR-920,
hsa-miR-3065-5p, hsa-miR-4514, hsa-miR-6825-5p, hsa-miR-3147, hsa-miR-544a, hsa-miR-4441, hsa-miR-450a-2-3p, hsa-miR-6726-5p, hsa-miR-30a-5p, hsa-miR-519d-3p, hsa-miR-4692, hsa-let-7c-5p, hsa-miR-208b-5p, hsa-miR-548at-3p, hsa-miR-4789-5p, hsa-miR-7-5p, hsa-miR-4277, hsa-miR-199a-5p, hsa-miR-4780, hsa-miR-208a-3p, hsa-miR-3609, hsa-miR-556-3p, hsa-miR-3150a-3p, hsa-miR-526b-3p, hsa-miR-126-5p,
hsa-miR-1185-1-3p, hsa-miR-6791-5p, hsa-miR-3140-3p, hsa-miR-335-5p, hsa-miR-1238-3p, hsa-miR-34c-5p, hsa-miR-1911-3p, hsa-miR-17-5p, hsa-miR-6760-3p, hsa-miR-21-5p, hsa-miR-4791, hsa-miR-4283, hsa-miR-15a-3p, hsa-miR-6857-5p, hsa-miR-106a-5p, hsa-miR-4717-5p, hsa-miR-510-3p, hsa-miR-762, hsa-miR-215-3p, hsa-miR-6887-3p, hsa-miR-520h, hsa-miR-194-5p, hsa-miR-300, hsa-let-7e-5p, hsa-miR-192-5p,
hsa-let-7a-3p, hsa-miR-615-3p, hsa-miR-4300, hsa-miR-6891-3p, hsa-miR-6749-3p, hsa-miR-2110, hsa-miR-5001-5p, hsa-miR-6826-3p, hsa-miR-939-5p, hsa-miR-5589-3p, hsa-miR-186-5p, hsa-miR-185-3p, hsa-miR-106b-5p, hsa-miR-208b-3p, hsa-miR-4489, hsa-miR-548aa, hsa-miR-8485, hsa-miR-1261, hsa-let-7f-1-3p, hsa-miR-6754-5p, hsa-miR-548am-3p, hsa-miR-29c-3p, hsa-miR-3613-3p, hsa-miR-5006-3p, hsa-miR-4796-3p,
hsa-miR-211-5p, hsa-miR-20b-5p, hsa-miR-4468, hsa-miR-944, hsa-miR-520g-3p, hsa-miR-1295b-3p, hsa-miR-4425, hsa-miR-4691-5p, hsa-miR-4487, hsa-miR-203a-3p, hsa-let-7b-3p, hsa-miR-3973, hsa-miR-744-5p, hsa-miR-5591-5p, hsa-miR-4517, hsa-miR-6795-3p, hsa-miR-4492, hsa-miR-29a-3p, hsa-miR-8064, hsa-miR-4731-5p, hsa-miR-6763-5p, hsa-miR-9-3p, hsa-miR-20a-5p, hsa-miR-548ap-3p, hsa-miR-204-5p,
hsa-miR-93-5p, hsa-miR-107, hsa-miR-6072, hsa-miR-208a-5p, hsa-miR-548aq-3p, hsa-miR-6778-5p, hsa-miR-548x-3p, hsa-miR-1-3p, hsa-miR-25-3p, hsa-miR-3938, hsa-miR-222-3p, hsa-miR-627-3p, hsa-miR-9-5p, hsa-miR-4666a-3p, hsa-miR-5004-3p, hsa-miR-30c-5p, hsa-miR-603, hsa-miR-6165, hsa-miR-29b-3p, hsa-miR-548t-3p, hsa-miR-4673, hsa-miR-124-3p, hsa-miR-16-5p, hsa-miR-3201, hsa-miR-338-5p,
hsa-miR-6753-5p, hsa-miR-548ah-5p, hsa-let-7b-5p, hsa-miR-623, hsa-miR-548aj-3p, hsa-miR-4270, hsa-miR-6792-3p, hsa-miR-6780b-3p, hsa-miR-548ae-3p, hsa-miR-873-5p, hsa-miR-5193, hsa-miR-1343-5p, hsa-miR-556-5p, hsa-miR-103a-3p, hsa-miR-766-5p, hsa-miR-3175, hsa-miR-548as-3p, hsa-miR-5700, hsa-miR-182-5p, hsa-miR-4645-5p, hsa-miR-4755-5p, hsa-miR-34b-5p, hsa-miR-24-3p, hsa-miR-4722-5p, hsa-miR-548ah-3p
